# SMG1

Organism: Homo sapiens
Source: Harmonizome dataset Pathway Commons Protein-Protein Interactions
Set type: interacting protein
Association: protein-protein associations from low-throughput or high-throughput protein-protein interaction data
Measurement: association by data aggregation

SMG1 phosphatidylinositol 3-kinase-related kinase. This gene encodes a protein involved in nonsense-mediated mRNA decay (NMD) as part of the mRNA surveillance complex. The protein has kinase activity and is thought to function in NMD by phosphorylating the regulator of nonsense transcripts 1 protein. Alternatively spliced transcript variants have been described, but their full-length nature has yet to be determined. [provided by RefSeq, Mar 2013] (NCBI Entrez Gene Database, 23049)

Genes (313):
ACACA, ACSL4, ACSS2, ACTA2, ACTB, ACTG1, ACTN1, AGR2, AIMP1, ALYREF, ANPEP, ANXA11, ANXA2, ANXA7, AP1B1, AP3S1, ARCN1, ARF1, ARFGEF2, ARHGAP1, ARHGDIB, ARRB1, ASAH1, ASAP1, ATM,
ATP6V1B2, ATP6V1H, ATR, BABAM2, BAG6, BMI1, BPNT1, BZW1, BZW2, C11orf58, CAND1, CAPG, CAPZA1, CAPZA2, CAPZB, CASP3, CBS, CBX4, CCDC158, CCDC22, CD9, CDH5, CENPF, CES2, CFL1,
CHD7, CLTA, CLTC, CLTCL1, COASY, COG1, COG4, COG6, COPA, COPB1, COPB2, COPG1, COPG2, COPS2, COPS3, COPS4, COPS5, COPS6, COPS7A, COPS7B, COPS8, COPZ1, CSE1L, CSNK2A1, CSNK2A2,
CSNK2B, CUL2, CUL3, CUL4A, CYFIP1, DCP1A, DCTN2, DNAAF5, DNM2, DRG1, DSTN, DTYMK, DYNC1H1, ECPAS, EEF2, EFHD2, EHD1, EIF4A2, EIF4A3, ELAVL1, ELMO1, ENO1, EPB41L2, ERCC6, ESYT1,
ETF1, EXOC4, EXOSC2, EZR, FANCD2, FANCI, FASN, FER, FIG4, FLNA, FLNB, FLNC, FNTB, FUBP1, G6PD, GAPDH, GDI1, GLMN, GNE, GPA33, GPN1, GSPT1, GSPT2, H1-1, HAUS2,
HMGB1, HSP90AA1, HSPA4, HUWE1, ILF3, IPO4, IPO5, IQGAP1, IQGAP2, IQGAP3, KHDRBS2, KIF5B, KLC4, KNTC1, KPNB1, LAP3, LASP1, LDHA, LGALS4, LMNA, LTN1, MAGOH, MAP7, MAPK3, MAPK8,
MINPP1, MKI67, MOV10, MROH1, MSN, MTOR, MVB12A, MX1, MYH11, MYH14, MYH9, MYL12B, MYL6, MYL6B, MYO1B, MYO1C, MYO1E, MYO1F, MYO6, NADSYN1, NAP1L1, NCBP2, NCKAP1, NEDD4, NPM1,
NTPCR, OLA1, OSBP, OXSR1, PABPC1, PAICS, PCBP1, PCGF2, PCGF6, PCNA, PDCD6, PDIA3, PDXK, PFKFB2, PFKL, PFKM, PFKP, PHC1, PHC2, PHC3, PHGDH, PIP4K2C, PKM, PLA2G4A, PLCD3,
PLEK2, PLIN3, PLS1, POLR2E, PPIA, PPIB, PPP2R1A, PRDX1, PRKCA, PRKCI, PRKDC, PRPS2, PTER, PYGB, RAB10, RAB11A, RAB11B, RAB5B, RAB5C, RAB7A, RAC1, RAC2, RACK1, RAN, RBM8A,
RCC2, RING1, RNF17, RNF2, RPL11, RPS16, RSU1, RUVBL1, RUVBL2, SAXO6, SCP2, SEC23A, SEPTIN2, SEPTIN7, SEPTIN9, SERBP1, SERPINB1, SERPINB6, SET, SFN, SGTA, SLC25A5, SMAD9, SMC3, SMG5,
SMG7, SMG8, SMG9, SNAPIN, SNX2, SPTAN1, SPTBN1, SRP14, SRP68, SRP72, ST13P4, STAMBPL1, STARD10, STAT1, STAT3, STRN3, SUPT16H, SYNCRIP, TAGLN2, TALDO1, TELO2, TKFC, TLN1, TMPO, TNPO1,
TP53, TP53I3, TPM3, TPT1, TRIM28, TRRAP, TTC39B, TTI1, TUBA1A, TUBG1, UBA1, UBC, UBE2O, UBQLN1, UBXN1, UNC45A, UPF1, UPF2, UPF3A, UPF3B, VAC14, VPS35, VSNL1, WDHD1, WDR11,
XPO1, XPO5, XPO7, XPOT, XRN1, YWHAB, YWHAE, YWHAG, YWHAH, YWHAQ, YWHAZ, ZNF546, ZW10

Link: http://www.ncbi.nlm.nih.gov/gene/23049
